Organism: Gallus gallus
Source: Gene Ontology annotations
Aspect: biological process
Evidence codes: IEA electronic annotation

Genes annotated directly: involved in, IEA (4):
- LZTFL1 (leucine zipper transcription factor like 1)
- GRK2 (G protein-coupled receptor kinase 2)
- LOC107051449 (beta-arrestin-1)
- IFT27 (intraflagellar transport 27)

GO term: negative regulation of protein localization to ciliary membrane
Any process that stops, prevents or reduces the frequency, rate or extent of protein localization to ciliary membrane.
Identifier: GO:1903568
Synonyms: down regulation of protein localisation in ciliary membrane; down regulation of protein localisation to ciliary membrane; down regulation of protein localization in ciliary membrane; down regulation of protein localization to ciliary membrane; down-regulation of protein localisation in ciliary membrane; down-regulation of protein localisation to ciliary membrane
Parent terms: is a negative regulation of protein localization to cilium; is a regulation of protein localization to ciliary membrane; is a negative regulation of protein localization to cell periphery; is a negative regulation of protein localization to membrane
Regulates: negatively regulates protein localization to ciliary membrane
